# Vulval Intraepithelial Neoplasia

Organism: Homo sapiens
Source: Harmonizome dataset DisGeNET Gene-Disease Associations
Set type: disease
Association: gene-disease associations curated from genetic association studies
Measurement: genetic association by data aggregation from genome-wide association and other genetic association studies

Genes (26):
AKT1, ARHGEF1, CCNA2, CCNB1, CCND1, CD274, CD68, CDKN2A, ESR1, FLG, GATA3, HLA-DRB1, IRF6, KRT10, LOC105371045, MIB1, MKI67, MMUT, PDXP, PIK3CA, S100A1, S100B, SEC14L2, SEC62, SH3GL2,
TP53

Link: https://www.disgenet.org/browser/0/1/0/C0495106
